Organism: Homo sapiens
Source: Enrichr library Rummagene transcription factors
Set type: gene sets mined from supplementary tables of open-access papers
Resource: https://rummagene.com/

Genes (153):
A4GALT AARD ABRA ACSL1 ACTN2 ACVRL1 ADAM28 ADAMTSL4 ADRB3 AFAP1L1 AGT AK1 AOC3 APOA4 ATP1B2 ATP6V1G2 BMP5 BMP7 C1QTNF4 CACNG6 CAMK2A CAP2 CCDC80 CDH5 CMYA5
COL1A1 COL3A1 COX7A1 CPE CPEB2 CPEB4 CXCL14 CYP1B1 DGKI DLL4 EDNRA EFNB2 ENG EPAS1 EXTL1 FGB FGG FIBIN FNIP2 FOXE3 FOXG1 GABRP GAS1 GATM GIMAP6
GPD1 GPR183 GSTA1 GSTA2 GSTA3 GSTA5 HCN4 HCRT HEG1 HIPK3 HSPB1 IFIT1 IFIT1B IGFBP5 IGFBP7 INTS6L JPH2 KCNA7 KCNJ2 KCTD12 KDM6A KLHL31 LCP1 LMOD1 LUM
LY6K MAP1A MASP1 MB MEF2A MEF2C MFNG MICAL2 MLLT11 MYCT1 MYH7 MYOCD NEBL NEURL1B NEXN NID2 NIPSNAP3A NIPSNAP3B NOTCH4 NPPB NRP2 PANX2 PDK1 PDLIM5 PKP2
PLOD2 POPDC1 PPP1R12B PPP1R14C PRRT4 PRSS23 RASSF4 RCSD1 RGS4 RHOBTB3 RNF207 RRAGD S100A8 SC5D SCUBE3 SFXN3 SH3BGR SIRPA SIX3 SLC34A2 SLC47A1 SLC47A2 SPN SPNS2 SRL
STAP2 STARD5 SULT1C3 SULT1C4 SVIL SYNPO2L TAL1 TBX5 TECRL TF TGFB2 TGM2 THBD TIE1 TLX1 TM4SF1 TNNC2 TRIL TRIM54 TSPAN2 TTN UNC45B UNC5B USP2 VASH1
VLDLR VTCN1 WNT2

Gene set: PMC6420765-12864 2019 5550 MOESM5 ESM.xlsx-D4 Vs D9-Unnamed 1 CENPX
Study: PMC6420765
